Disease: amelogenesis imperfecta type 1G
Species: Homo sapiens
Database: Alliance of Genome Resources disease annotations
Description: An amelogenesis imperfecta that has material basis in homozygous or compound heterozygous mutation in the FAM20A gene on chromosome 17q24.
Identifier: DOID:0110066
Synonyms: absent enamel, nephrocalcinosis and apparently normal calcium metabolism; AI1G; AIGFS; amelogenesis imperfecta and gingival fibromatosis syndrome; amelogenesis imperfecta, hypoplastic, with nephrocalcinosis; amelogenesis imperfecta-nephrocalcinosis
Parent terms: is a autosomal recessive disease; is a nephrocalcinosis; is a amelogenesis imperfecta
Evidence codes: IAGP association of genotype and phenotype

Associated genes (1):
- FAM20A (FAM20A golgi associated secretory pathway pseudokinase): implicated, IAGP
